Structure: mc3DR
Species: Caenorhabditis elegans
Database: Alliance of Genome Resources curated wild-type expression
Description: Pharyngeal marginal cell
Identifier: WBbt:0004294
Parent terms: is a mc3 precursor

Genes expressed here (1):
- glna-1 (glutaminase): (Nematoda Life Stage, in situ reporter) PMID:11997343
